Organism: Homo sapiens
Source: GenCC gene-disease validity submissions

Genes (1):
- MAST2 (microtubule associated serine/threonine kinase 2): limited (autosomal dominant, ClinGen) PMID:33465109; limited (autosomal dominant, PanelApp Australia) PMID:33465109

Disease: thrombotic disease
Identifier: MONDO:0000831
